# ZNF750 (zinc finger protein 750)

Organism: Homo sapiens
Source: ChEA3 tissue library, osteoblast
Content: genes co-expressed with the factor in samples of this tissue

Co-expressed genes (300):
YBX1P7, PDE6A, ACSM2A, RP11-124L9.2, HCAR1, ITK, IGSF6, CTCFL, RP11-346C16.6, RP11-1023L17.2, AC008072.1, TMEM236, ATP5MGL, ALOX12P2, ZNF670-ZNF695, ADGRF1, AKR1B15, ANKRD36BP2, FGF13, RDH16, RP11-455G16.1, CTD-2311M21.2, DNAJC19P6, MYORG, PLIN5,
ADGRE2, FAM186A, HELB, CAPS2, HTRA4, UNC80, GALR1, RP4-682E18.1, MPV17L, E2F3P2, RP11-526A4.1, KIAA2012, FBXO15, HTN1, GADL1, AL023806.1, ZNF26, STK33, C4BPB, HLA-DQA1, GRHL2, CSMD3, RP11-719K4.7, ATP9B, NDUFB9P1,
RP1-76C18.1, EYS, RP11-823P9.3, RP11-452D2.2, RPAP2, FAM228B, KLRD1, NCMAP, ATP10B, FRK, CCDC125, NPAP1, ZNF483, KCNV1, DIPK2B, MRPS17P1, GUSBP2, TMC2, ZNF766, LRRC74B, MTRFR, NOPCHAP1, CCDC122, TTC7B, EFCAB12,
ZNF385C, ZNF431, ABCB5, DCDC1, CYB5R4, MGAT4C, FAM47E, FAM153B, PATE4, PLEKHD1, ZNF429, OTUD4P1, RP11-749H20.3, CHP2, IGFL4, POTEC, STMND1, ZNF611, EFCAB3, INSL6, RP11-188P8.3, OLA1P3, SLC28A2, PRDM7, RP11-386I23.1,
REL, IQCF3, ASB4, SLFN12L, CCL16, MRLN, LRRC57, RP11-307A17.2, ADGRD2, TOGARAM2, RP5-994D16.11, ANXA13, ADH4, APOL4, SMAD2, CFAP221, LINC02898, SLC35E3, CFAP69, IGKV1-33, RP11-116O11.2, ZNF430, TCEANC, HMGN1P12, CD6,
DPY19L2P2, GSTM3P2, TPH2, PCBD2, ZNF562, RP3-492P14.2, CTD-2110K23.1, LSM3P2, CFAP107, HTN3, ERVW-1, ODF2L, ABCC13, SLC6A20, TMEM212, RP11-74M13.4, SEC14L6, TAC4, NCKAP1L, RGR, ANKLE1, RP5-1063M23.3, ACOXL, AL596220.1, DNM1P51,
ATXN3, ZNF200, RP11-381O7.3, MIPOL1, CYP3A5, RP11-124D2.7, MYLK3, ZNF675, STK31, F2RL3, PCDHA4, FTO, MUC5B, BLOC1S6, ZNF519, GOLGA2P5, ABO, TMPRSS4, WDPCP, RP1-85D24.3, AC109344.1, MYH7B, FSIP2, UTS2B, RP11-536C10.3,
FAM135B, DNAH6, SPINK9, SACK1F, ARHGAP15, MCCD1, FAM241A, PIK3C2G, OPRD1, FER1L5, RP11-169L17.3, CCDC30, KIR3DX1, SLC6A2, CYB5R5, IGLV3-19, FCRL5, OR7D2, KIAA1328, FYB2, SLAMF6, SPN, ZNF99, PTCHD1, MEGF11,
ZNF382, CTD-2554C21.2, CDC42EP3P1, ASPA, KMO, ZNF554, RP5-1000K24.2, TTYH1, PGAM1P9, SIDT1, B4GALNT2, TMEM213, C12orf76, IYD, ABCC9, AGBL1, OPHN1, NWD1, PTPN7, CASP14, ZBTB25, ASB18, ADAM32, HBM, COX5BP3,
RP11-14J16.1, AGO3, PAGE4, RP11-520H14.1, LY9, SLC44A3-AS1, NOX5, KRT18P1, IBA57, ADGRG2, PPP5D1P, NUGGC, RORC, SULT1C5P, CALB1, NOS1, ZNF891, C10orf53, ZBTB3, ZNF383, KIF6, NOL9, RP11-221H10.1, SLC14A2, CFTR,
ZNF713, HNRNPA1P54, ZBP1, RP11-720N19.1, ZNF19, RNF222, SULT1B1, ESCO1, ZNF471, RP11-149F8.4, TEX9, ZBTB8B, ZNF765, AC010886.2, KPNA5, MCF2L2, SLC25A45, LST1, SSTR2, GRM6, ZNF70, RP11-398A8.1, MTCO1P4, RP11-399F4.1, RP4-717M23.2,
IL12RB1, DUX4L35, ZNF829, NMNAT1, UGT1A7, AC111200.2, ASTN2, RP11-153I24.5, TERB1, EPPIN, ASB3, RP11-308D16.2, CXCR3, OR5BJ1P, RASEF, SULT2A1, REDIC1, IGHVII-20-3, FABP5P5, RP11-98J23.1, CFAP97D1, GYG2P1, PTH2R, RP11-589C21.1, RPL29P25
